# PMBL HL HIGH

Organism: Homo sapiens
Source: SignatureDB (Staudt laboratory)

Genes (68):
- ACTN1
- AIM2
- ARID5B
- BATF3
- CCL17
- CCL5
- CD200
- CD58
- CD59
- ADGRE5
- CDKN1A
- CSF1
- CX3CL1
- CYLD
- DENND3
- DENND4A
- FAS
- FBN1
- FERMT2
- FGFR1
- GBP1
- GOLM1
- HOMER2
- ICAM1
- IER3
- IFI35
- IFI6
- IFIT2
- IL13RA1
- IL15
- IL2RG
- IRF1
- JAK2
- KDM7A
- JUNB
- LAMC1
- LY6E
- LY75
- MAL
- MSC
- MYADM
- NCOA1
- NCOA2
- NFKB2
- NFKBIA
- NUP62
- OAS3
- PARP10
- PDCD1LG2
- PGRMC1
- PLAT
- PML
- SAMSN1
- SDC4
- SLAMF1
- SMAD1
- SMARCA2
- ST8SIA4
- STAT1
- TIMP1
- TNFAIP3
- TNFRSF14
- TNFRSF8
- TNFSF10
- TP63
- TRAF1
- XAF1
- ZBTB38
